positive regulation of canonical Wnt signaling pathway
Homo sapiens, Gene Ontology annotations

Any process that increases the rate, frequency, or extent of the Wnt signaling pathway through beta-catenin, the series of molecular signals initiated by binding of a Wnt protein to a frizzled family receptor on the surface of the target cell, followed by propagation of the signal via beta-catenin, and ending with a change in transcription of target genes.

Identifier: GO:0090263
Synonyms: positive regulation of canonical Wnt receptor signaling pathway; positive regulation of canonical Wnt receptor signalling pathway; positive regulation of canonical Wnt-activated signaling pathway; positive regulation of Wnt receptor signaling pathway through beta-catenin
Parent terms: is a positive regulation of Wnt signaling pathway; is a regulation of canonical Wnt signaling pathway
Regulates: positively regulates canonical Wnt signaling pathway
Aspect: biological process
Evidence codes: IBA biological aspect of ancestor; IC inferred by curator; IDA direct assay; IEA electronic annotation; IGI genetic interaction; IMP mutant phenotype; ISS sequence or structural similarity; NAS non-traceable author statement; TAS traceable author statement

Genes annotated directly (85):
- ADGRA2 (adhesion G protein-coupled receptor A2): involved in, IBA; IEA
- AMER1 (APC membrane recruitment protein 1): involved in, IMP PMID:21304492
- ATP6AP2 (ATPase H+ transporting accessory protein 2): involved in, IMP PMID:30374053
- BAMBI (BMP and activin membrane bound inhibitor): involved in, IDA PMID:18838381; IMP PMID:18838381; IEA
- CAPRIN2 (caprin family member 2): involved in, IDA PMID:18762581; IMP PMID:32691935; ISS (part of dorsal/ventral axis specification); IBA
- CCAR2 (cell cycle and apoptosis regulator 2): involved in, IMP PMID:24824780
- CDH3 (cadherin 3): involved in, IMP (part of regulation of hair cycle) PMID:22696062
- COL1A1 (collagen type I alpha 1 chain): involved in, IDA PMID:20018240
- CSNK1D (casein kinase 1 delta): involved in, IMP PMID:20412773; IBA
- DAAM2 (dishevelled associated activator of morphogenesis 2): involved in, ISS; IBA; IEA
- DACT1 (dishevelled binding antagonist of beta catenin 1): involved in, IMP PMID:15580286
- DAPK3 (death associated protein kinase 3): involved in, IMP PMID:21454679
- DDX3X (DEAD-box helicase 3 X-linked): involved in, IMP PMID:23413191
- DKK2 (dickkopf Wnt signaling pathway inhibitor 2): involved in, IDA PMID:12857724; NAS PMID:24431302
- EGF (epidermal growth factor): involved in, IDA PMID:20302655
- EGFR (epidermal growth factor receptor): involved in, IMP PMID:20302655
- FAM53B (family with sequence similarity 53 member B): involved in, IMP PMID:25183871; IBA
- FRAT1 (FRAT regulator of Wnt signaling pathway 1): involved in, IGI with DVL1 PMID:12556519; IBA
- FZD9 (frizzled class receptor 9): involved in, ISS; IEA
- GID8 (GID complex subunit 8 homolog): involved in, IMP PMID:28829046; IBA
- GPC3 (glypican 3): involved in, IDA PMID:24496449; IBA
- GSKIP (GSK3B interacting protein): involved in, IDA PMID:27484798
- HHEX (hematopoietically expressed homeobox): involved in, IMP PMID:20028982
- ILK (integrin linked kinase): involved in, IMP PMID:20018240
- JRK (Jrk helix-turn-helix protein): involved in, IMP PMID:21399610
- JUP (junction plakoglobin): involved in, IC PMID:14661054
- KANK1 (KN motif and ankyrin repeat domains 1): involved in, IMP PMID:16968744
- LGR4 (leucine rich repeat containing G protein-coupled receptor 4): involved in, IDA PMID:22815884; IBA; IEA
- LGR5 (leucine rich repeat containing G protein-coupled receptor 5): involved in, IDA PMID:21693646; IDA PMID:22815884; IBA; IEA
- LINC00115 (long independently transcribed non-coding RNA 115): involved in, IMP PMID:34697900
- LINC00941 (long independently transcribed non-coding RNA 941): acts upstream of, IMP PMID:32691935
- LRRK1 (leucine rich repeat kinase 1): involved in, IGI with DVL1 PMID:22899650
- LRRK2 (leucine rich repeat kinase 2): involved in, IGI with DVL1, DVL2, LRP6, DVL3 (occurs in membrane) PMID:22899650
- MIR1260B (microRNA 1260b): involved in, IMP PMID:23591200
- MIR145 (microRNA 145): involved in, ISS (part of cellular response to transforming growth factor beta stimulus)
- MIR183 (microRNA 183): involved in, IDA PMID:23538390
- MIR26A1 (microRNA 26a-1): involved in, IDA PMID:22484120
- MIR29B1 (microRNA 29b-1): involved in, ISS; ISS (part of positive regulation of osteoblast differentiation)
- MIR346 (microRNA 346): involved in, IMP (occurs in mesenchymal stem cell of the bone marrow; part of mesenchymal stem cell differentiation; part of osteoblast differentiation) PMID:24023731
- MIR501 (microRNA 501): involved in, IMP PMID:27846906
- NFKB1 (nuclear factor kappa B subunit 1): involved in, IMP PMID:20018240
- NRARP (NOTCH regulated ankyrin repeat protein): acts upstream of or within, IMP PMID:19154719 | involved in, IBA
- PIN1 (peptidylprolyl cis/trans isomerase, NIMA-interacting 1): involved in, IDA PMID:11533658
- PLEKHA4 (pleckstrin homology domain containing A4): involved in, IMP PMID:31091453; IBA
- POU5F1 (POU class 5 homeobox 1): involved in, IDA (part of heart induction) PMID:19736317
- PPM1A (protein phosphatase, Mg2+/Mn2+ dependent 1A): involved in, IDA PMID:10644691; IBA
- PPP2R3A (protein phosphatase 2 regulatory subunit B''alpha): involved in, IDA PMID:16567647
- PTK7 (protein tyrosine kinase 7 (inactive)): involved in, IMP PMID:21132015
- RNF146 (ring finger protein 146): involved in, IMP PMID:21478859; TAS
- RNF220 (ring finger protein 220): involved in, IMP PMID:25266658
- RPS12 (ribosomal protein S12): acts upstream of, IGI with FB:FBgn0286213 PMID:33273532
- RSPO1 (R-spondin 1): involved in, IDA PMID:17804805; IDA PMID:22815884; IBA; IEA
- RUVBL1 (RuvB like AAA ATPase 1): involved in, IDA PMID:11080158
- SCEL (sciellin): involved in, IMP PMID:27013588
- SEMA5A (semaphorin 5A): involved in, ISS (has input UniProtKB:Q02248)
- SFRP1 (secreted frizzled related protein 1): involved in, IDA PMID:18941195; IGI with UniProtKB:P27467, FZD5 PMID:24080158
- SFRP2 (secreted frizzled related protein 2): involved in, ISS; IEA
- SFRP4 (secreted frizzled related protein 4): acts upstream of or within, IGI with UniProtKB:P27467 PMID:18166153
- SMURF2 (SMAD specific E3 ubiquitin protein ligase 2): involved in, TAS
- SOX4 (SRY-box transcription factor 4): involved in, ISS; ISS (positively regulates positive regulation of cell population proliferation); IEA
- SPIN4 (spindlin family member 4): involved in, IMP PMID:36927955; IEA
- TBL1X (transducin beta like 1 X-linked): involved in, IMP PMID:18193033
- TBL1XR1 (TBL1X/Y related 1): involved in, IMP PMID:18193033
- TGFB1 (transforming growth factor beta 1): acts upstream of, IMP PMID:25605017 | involved in, IDA PMID:12893825; IDA PMID:15040835
- TMEM198 (transmembrane protein 198): involved in, IDA PMID:21536646; IBA
- TMEM9 (transmembrane protein 9): involved in, IDA PMID:30374053; IEA
- TNKS (tankyrase): involved in, IMP PMID:19759537; IMP PMID:25939383; TAS; IBA; 1 more
- TNKS2 (tankyrase 2): involved in, IMP PMID:19759537; IMP PMID:25939383; TAS; IBA; 1 more
- TRPM4 (transient receptor potential cation channel subfamily M member 4): involved in, IDA PMID:20625999
- UBE2B (ubiquitin conjugating enzyme E2 B): involved in, ISS; IEA
- UBR5 (ubiquitin protein ligase E3 component n-recognin 5): involved in, IMP PMID:21118991; IMP PMID:28689657; IBA
- USP34 (ubiquitin specific peptidase 34): involved in, IDA PMID:21383061
- USP46 (ubiquitin specific peptidase 46): involved in, IDA PMID:37798301
- USP47 (ubiquitin specific peptidase 47): involved in, IMP PMID:26169834; IMP PMID:36749823
- USP8 (ubiquitin specific peptidase 8): involved in, IMP (has input FZD4) PMID:20495530; IBA
- VCP (valosin containing protein): involved in, IDA PMID:28689657
- WDR20 (WD repeat domain 20): involved in, IDA PMID:37798301
- WDR48 (WD repeat domain 48): involved in, IDA PMID:37798301
- WLS (Wnt ligand secretion mediator): involved in, IMP PMID:17804805; IEA
- WNK1 (WNK lysine deficient protein kinase 1): involved in, IMP PMID:23797875; IBA; IEA
- WNK2 (WNK lysine deficient protein kinase 2): involved in, IMP PMID:23797875; IBA; IEA
- WNT3A (Wnt family member 3A): involved in, IDA PMID:20723538
- XIAP (X-linked inhibitor of apoptosis): involved in, IMP PMID:22304967; IBA
- ZBED3 (zinc finger BED-type containing 3): involved in, ISS; IBA
- ZEB2 (zinc finger E-box binding homeobox 2): involved in, IMP PMID:30592286

Genes annotated directly: involved in, ISS (5):
PRDM15 BMAL1 SBNO1 LGR6 FGFR2

Genes annotated directly: involved in, IBA (17):
WNK3, RSPO3, CSNK1G1, PPM1B, LYPD6, RSPO4, CSNK1E, BIRC8, CSNK1G3, RSPO2, CSNK1G2, GPC5, NRBP1, ZRANB1, NRBP2, NEK4, PPM1N

Genes annotated directly: involved in, IEA (4):
- RECK (reversion inducing cysteine rich protein with kazal motifs)
- ADNP (activity dependent neuroprotector homeobox)
- SMAD3 (SMAD family member 3)
- VPS35 (VPS35 retromer complex component)

Complexes and other annotated entities (1):
- USP46 deubiquitinase complex: involved in, IDA PMID:37798301
